# HO1U1

Organism: Homo sapiens
Source: Harmonizome dataset DepMap CRISPR Gene Dependency
Set type: cell line
Association: gene-cell line associations by sensitivity of cell line to gene knockdown
Measurement: relative cell proliferation

Oral Cavity Squamous Cell Carcinoma cell line (Cancer Dependency Map)

Genes (616):
RNF217, GCGR, MYADML2, OR52N2, OR9Q1, NPTX1, PLA2G3, CYRIB, DUSP18, INPP5J, SYCP2L, RNF213, CCDC40, CARD14, MCRIP1, PKP1, DUS1L, TCN2, SELENOM, CEP295NL, OR6N2, OTUB2, ATOX1, RNF185, ARHGDIA,
VTA1, OR10A5, EFCAB3, BRINP2, BAIAP2, ERICH4, RBFOX3, GRAMD1A, RASSF5, GSTM1, BAG5, ERMAP, ENGASE, RHBDF2, NINL, NOMO2, ASIP, OR2D3, OR52D1, CEP44, LMTK1, CBS, OR11L1, P4HB, CYGB,
RNF157, CBX4, STK32A, ERI1, CASTOR1, NOTUM, OXLD1, SEC16B, UBP1, OR5B2, ZNF562, OR5K4, OR2D2, OR1L3, GDPD3, ZNRF3, CENPQ, ENDOV, PATZ1, C1QTNF1, TMC8, LRRC45, PYCR1, PDE6G, EMID1,
EFHD2, CENPU, RFPL1, RHBDD3, THBD, ST6GALNAC2, OSBP2, R3HCC1L, ZNF705G, PPP1R27, OSBPL7, OR1I1, CEP57, ZNF576, ITPA, GSTT2B, ZNF510, MXD4, LCA5L, SGSH, PTPRF, CPNE1, SPANXN1, KLHL32, MFSD11,
TMA7, TMC6, CSTF2T, AFMID, SLK, PCDHA6, PFKFB2, OR9I1, TAC1, BEX1, C4orf17, ELL2, MORC2, RAB3GAP1, KRIT1, ZNF585B, ZNF547, TAS2R7, MLEC, MCPH1, CFAP58, C1QB, TEPSIN, NF2, FOXJ1,
CSTF2, ATG16L2, NCOR1, PIGR, TNRC6C, RASL10A, FAM133A, E2F5, ZNF426, OR7E24, RGS20, HIBCH, FOXD4L5, CCNT2, CD38, TTLL5, ARHGAP21, LAMB3, KIAA0408, SPAG16, CBX8, SPTBN5, ENTPD1, ENPP7, ZKSCAN5,
DHX40, KIF9, PRAMEF14, OTUD3, APOE, NIT2, BBS7, MTERF1, LGALS3BP, MAFG, XCL1, HOXD9, ERI2, CNTD1, KDM4A, FAIM, YIPF5, OR51A7, ARL6IP6, LHFPL2, DLL4, PHGR1, DPF1, DMP1, FAM241A,
LAT, PDE11A, SPICE1, CXCR4, SARAF, C9orf152, CHGB, CDK14, C19orf44, PCDHA10, ZPLD1, RABL6, ZNF235, DCXR, WASHC2A, OR2A12, ZFP30, RNF182, CEP295, QRICH2, ARFGAP1, NRCAM, CCT8L2, RNF121, OR52E4,
SLC35E4, DMBX1, KRT28, IKBKE, RAB35, OR5H14, TIMP2, ZBED8L, STK24, ROPN1, ADGRE3, LOX, NACAD, MAPDA, STIP1, MAGEA12, VTCN1, CHMP1A, COX19, OR52M1, SPTAN1, HOXB4, FGF19, TBC1D16, SRGAP1,
ADCY9, MARF1, CCDC73, CEP95, COL25A1, CCDC150, RPS6KA4, LCE3D, ACE, GRK2, DEUP1, POR, KCNJ6, C6orf47, COQ10B, PCDHGA1, LMBRD1, CRLF3, PZP, ABL2, SLC25A10, RNF141, MAD1L1, PIN1, CLUH,
AANAT, GCNT4, TMEM237, PPP1R35, JARID2, DCK, ADH1A, DYRK3, CDK17, XPR1, PPP2R5B, SMAP2, CYP11A1, EOLA1, C9orf85, USP15, CCKAR, GDF1, TM4SF5, ERP44, HSPA6, TMEM9, ZACN, PCYT2, PERP,
NPB, STAU2, CYP3A43, GARIN4, RGS11, ZNF101, AVPR1B, OR4S2, MAN1C1, MAST2, SPTLC3, CTSF, RAB3GAP2, SHCBP1L, OR10H2, STAT2, MT1HL1, METTL21A, CIMIP2A, SNX6, CABP7, CPLANE2, UBFD1, CYTH1, ATP6V0E1,
SH2D4A, MAP1LC3B, MS4A2, TMEM235, GOLGA8M, FCMR, CBX2, NKX2-2, IL15, TBC1D10A, FAAP100, OR2T8, OR6C68, GOLGA7B, GPBAR1, TROAP, GAL3ST4, SSH3, TAX1BP3, EPHX2, UGT1A8, UBE2K, OR4K14, CZIB, CEP135,
CENPO, USP6, PAX1, PGBD1, SEC14L2, CCDC51, KLHL29, FUT9, ABITRAM, IST1, FKBPL, FSCN2, CEP131, AMELX, RAPGEF5, ARIH2, MAPKAPK2, SLC38A10, PPP4R3A, ANKRD18A, PRR5L, SLC6A9, ARHGAP33, LAMB4, RNF215,
SERPINB2, RNF7, CDC20B, ZNF232, LAT2, PTP4A1, CDH18, GAA, SLC26A9, GPRC5D, HNRNPF, MAGEB1, OR1Q1, PSORS1C1, PRRX1, PDHA1, RGL4, CTDSPL2, TSPAN1, ROBO1, APIP, LAYN, SNX14, ASPSCR1, GIT2,
VPS4B, PRPSAP1, SMIM8, ICAM2, OLFML2B, IER3IP1, SPAG9, ZNF175, SMIM20, PRM1, HPD, ZNF660, MXRA7, ZNF658, BAHD1, MGAT5B, NHLRC1, OR2J2, TRAM1, CCDC137, CKAP4, ARID4A, ZNF155, GPR183, OR1L6,
CIB4, GPR152, SEPTIN9, ASB14, ZNF560, ABLIM2, LRRC52, MIEF2, CNTNAP1, AKTIP, SLC16A11, SLC41A1, SLC44A4, DIDO1, TJAP1, CNOT4, PDPR, ZNF726, RAB40A, ATP13A3, TALDO1, HEATR6, ZNF785, BCL7C, CLDN2,
EVPL, SULT2A1, PILRB, KCNJ9, WWP1, GLOD4, IRF2BP1, OR4M1, HSPA13, LIMK2, OR51G2, FAM149B1, CYSTM1, SSTR4, TRIM49D1, HYI, CST7, EDF1, ILDR2, ZNF474, GON4L, LY6G5B, AHSA1, PXDNL, MYO18A,
ZFYVE27, PPP1R14A, GLT8D2, CENPX, SPTBN1, CA4, ELAVL4, ANTKMT, OR4P4, USP30, HOXB6, COPS7A, RBM45, SPAM1, MAP1LC3A, CANT1, PTPN3, CSTPP1, TTC33, CYP4A11, TPD52, SSX3, NSUN7, PCNT, P2RX4,
ZNF570, GNL1, SLC45A3, KRT86, TSTD2, PDCD10, CCDC117, HNRNPD, UBE2O, BZW2, TGIF2LX, HMGN3, ZNF165, OR7D2, OR5H6, MAK, MIXL1, IAH1, MTCL2, ABCC12, ZDHHC11, SMTNL2, ARTN, KISS1, RHOXF2,
HIKESHI, METTL4, UBE2F, CLTA, NUP62CL, GABRA1, DMRTB1, ATAD1, H2BC3, RNF181, ITCH, USP50, GSTCD, HSPB6, STUB1, ADGRE1, MRGPRX3, TCTN1, GPR25, CWF19L1, NDEL1, TOR1AIP1, PYGO1, TAS2R43, PGP,
MRPL42, NSUN5, RNF19A, ZNF112, PIGC, ANKRD11, MASP1, CARF, EIF2D, VSNL1, TMPRSS7, IGFN1, ITPR3, NIPSNAP1, JADE3, TIGD6, PNMT, C1orf116, TBX19, ZNF236, TIAL1, TFCP2, ZFYVE19, SFI1, HPF1,
KEAP1, SLC2A13, OR13C8, SHLD1, PTGES3, RCSD1, NEK5, HIGD1C, SAGE1, NUGGC, PFDN4, RPGRIP1L, RAD52, ULBP2, RAC3, BRAP, CDKL3, RNF212B, GATA5, MTARC2, VPS4A, DNAJC25, L1TD1, HLA-C, LRRC43,
RCN2, GOLT1B, UBXN2A, RPUSD2, SIPA1, CYP1A1, GALNT8, AIG1, FAM3C, TRPV4, SCD5, ABRACL, SPINT1, AQP3, CCDC63, MICU2, MGA, GOLGA6B, PHF3, FAM107B, CEP152, BRMS1L, TLNRD1, ARAP1, IGSF5,
RAB18, IFT81, UBE2V2, ABCA5, HILPDA, H3C10, ATP8A1, DZIP1L, FRY, KCTD18, FOXB2, SLC41A2, CD48, HSPA1L, HSPH1, TP53BP1

Link: https://depmap.org/portal/cell_line/ACH-002045
